Organism: Homo sapiens
Source: miEAA, miRTarBase mature

microRNAs (1):
- hsa-miR-375-3p

microRNA set: AQP11
